Organism: Homo sapiens
Source: Probes & Drugs

Targets (6):
- GABRA5 (gamma-aminobutyric acid type A receptor subunit alpha5): cellular pActivity 6.3
- GABRA2 (gamma-aminobutyric acid type A receptor subunit alpha2): cellular pActivity 6.76
- GABRA1 (gamma-aminobutyric acid type A receptor subunit alpha1): cellular pActivity 7.82
- GABRG2 (gamma-aminobutyric acid type A receptor subunit gamma2): cellular pActivity 6.3
- GABRB2 (gamma-aminobutyric acid type A receptor subunit beta2): cellular pActivity 6.76
- GABRB3 (gamma-aminobutyric acid type A receptor subunit beta3): cellular pActivity 6.3

Compound: PD093202
